# ATF3_K562_hg19_1 (part 1 of 2)

Organism: Homo sapiens
Source: Harmonizome dataset ENCODE Transcription Factor Binding Site Profiles
Set type: transcription factor binding site profile
Association: gene-transcription factor binding site profile associations by binding of transcription factor near transcription start site of gene in cell line
Measurement: transcription factor DNA-binding by ChIP-seq

Genes (5314):
AAK1, AAMP, AARS1, AARS2, AARSD1, AASDH, AATF, ABCA15P, ABCA17P, ABCA3, ABCA5, ABCA7, ABCA8, ABCB10, ABCB6, ABCB8, ABCE1, ABCF2, ABCF3, ABCG2, ABHD17A, ABHD17B, ABHD3, ABHD4, ABHD5,
ABITRAM, ABLIM2, ABRACL, ABRAXAS2, ABT1, ACAD8, ACAD9, ACADVL, ACAP2, ACAP3, ACBD4, ACBD6, ACCS, ACD, ACHE, ACLY, ACO2, ACOT7, ACOX1, ACOX3, ACP1, ACSF2, ACSL3, ACTB, ACTC1,
ACTG1, ACTL8, ACTMAP, ACTN1, ACTN2, ACTN4, ACTR10, ACTR1A, ACTR1B, ACTR3B, ACTR3C, ACVR1, ACY1, ACYP2, ADAM10, ADAM17, ADAM9, ADAMTS6, ADAR, ADARB2-AS1, ADAT1, ADAT2, ADAT3, ADCK1, ADCK5,
ADCY3, ADGRF2P, ADI1, ADIPOR1, ADIPOR2, ADISSP, ADK, ADNP, ADNP2, ADO, ADPGK, ADPRS, ADRM1, ADSL, ADSS2, AFAP1-AS1, AFF1, AFF4, AFG1L, AFG3L1P, AFG3L2, AFTPH, AGAP1, AGAP3, AGO1,
AGO3, AGPAT1, AGPS, AGTRAP, AHCTF1, AHCY, AHCYL1, AHCYL2, AHI1, AHI1-DT, AIDA, AIF1L, AIG1, AIMP1, AIMP2, AIRIM, AK2, AK8, AKAP1, AKAP10, AKAP11, AKAP17A, AKAP8, AKR1A1, AKR1E2,
AKR7A2, AKT1S1, ALAD, ALDH16A1, ALDH1A2, ALDH3A2, ALDH4A1, ALDH6A1, ALDOA, ALDOC, ALG1, ALG13, ALG14, ALG2, ALG5, ALKBH2, ALKBH4, ALKBH5, ALKBH8, ALMS1, ALS2, ALX4, ALYREF, AMDHD2, AMHR2,
AMIGO1, AMMECR1L, AMN, AMN1, AMPD2, AMZ2, AMZ2P1, ANAPC10, ANAPC11, ANAPC13, ANAPC16, ANAPC2, ANAPC5, ANGEL1, ANKH, ANKHD1, ANKHD1-EIF4EBP3, ANKLE2, ANKRA2, ANKRD10, ANKRD11, ANKRD12, ANKRD13C, ANKRD13C-DT, ANKRD17,
ANKRD18DP, ANKRD26, ANKRD27, ANKRD30BL, ANKRD31, ANKRD36, ANKRD37, ANKRD50, ANKRD54, ANKRD6, ANKS1A, ANKS6, ANLN, ANO8, ANO9, ANP32A, ANP32B, ANTKMT, ANXA2, ANXA6, ANXA7, AOPEP, AP1AR, AP1G1, AP1S2,
AP2A2, AP2B1, AP2S1, AP3D1, AP3M1, AP3M2, AP4B1, AP4E1, AP4M1, AP4S1, AP5S1, AP5Z1, APBA3, APBB3, APEX1, APH1A, APIP, APLF, APMAP, APOBEC3B, APOM, APOO, APP, APRT, APTX,
AQP11, AQP8, ARAP1, ARB2A, ARC, AREL1, ARF1, ARF4, ARF5, ARF6, ARFGAP1, ARFGAP3, ARFGEF2, ARFIP2, ARFRP1, ARHGAP12, ARHGAP22, ARHGAP29, ARHGAP45, ARHGDIA, ARHGEF10, ARHGEF16, ARHGEF3, ARID3A, ARID4A,
ARID5A, ARIH1, ARL1, ARL13B, ARL14EP, ARL16, ARL2, ARL2-SNX15, ARL3, ARL4A, ARL5B, ARL8B, ARMC10, ARMC5, ARMC6, ARMC9, ARMCX3, ARMCX6, ARMH1, ARPC1A, ARPC5, ARPP19, ARRB1, ARRDC1, ARRDC1-AS1,
ARRDC2, ARRDC3, ARSK, ART5, ARTN, ARV1, ARVCF, ARX, ASAH1, ASAH2B, ASAP2, ASB13, ASB16-AS1, ASB7, ASCC1, ASCC3, ASGR1, ASH1L, ASL, ASNS, ASPH, ASPNAT, ASPSCR1, ASXL2, ATAD1,
ATAD2B, ATAD3A, ATAD3B, ATE1, ATF1, ATF2, ATF4, ATF7IP, ATG10, ATG14, ATG16L1, ATG2A, ATG2B, ATG3, ATG4A, ATG4B, ATG4C, ATG5, ATG7, ATIC, ATL1, ATL2, ATL3, ATMIN, ATOSA,
ATOSB, ATP13A2, ATP1A1, ATP5F1B, ATP5F1D, ATP5MC1, ATP5MC2, ATP5ME, ATP5MF, ATP5MF-PTCD1, ATP5MJ, ATP5PB, ATP5PO, ATP6AP1, ATP6AP2, ATP6V0B, ATP6V0C, ATP6V0D1, ATP6V0E1, ATP6V0E2, ATP6V1A, ATP6V1B2, ATP6V1C1, ATP6V1D, ATP6V1E1,
ATP6V1G1, ATP6V1H, ATP7A, ATP9B, ATPAF2, ATPSCKMT, ATRIP, ATXN1L, ATXN2, ATXN2L, ATXN3, ATXN7L1, AUH, AUP1, AURKA, AURKAIP1, AURKC, AVL9, AVPI1, AZI2, AZIN1, B3GALNT2, B3GALT6, B3GNT3, BABAM1,
BACC1, BACH2, BAG1, BAG2, BAG5, BANP, BAP1, BATF2, BATF3, BAX, BAZ1B, BBC3, BBLN, BBOF1, BBS5, BBS9, BCAP29, BCAS2, BCAS3, BCAS4, BCAT1, BCKDHA, BCKDK, BCL10, BCL2L12,
BCL2L13, BCL2L2, BCL2L2-PABPN1, BCL6, BCL7B, BCL7C, BCL9L, BCOR, BCR, BCRP2, BDP1, BEND6, BET1, BET1L, BEX2, BEX4, BEX5, BHLHA15, BHLHE40, BICD1, BICD2, BIRC2, BIRC3, BIRC5, BIRC6,
BIRC7, BIVM, BKGD, BLM, BLOC1S1, BLOC1S1-RDH5, BLOC1S3, BLOC1S5, BLOC1S5-TXNDC5, BLOC1S6, BLTP2, BLTP3A, BLVRB, BMAL1, BMI1, BMP2K, BMS1, BMS1P4, BNIP3, BNIP3L, BOD1, BOD1L1, BOLA1, BORCS7, BORCS7-ASMT,
BPTF, BRAF, BRCA1, BRCA2, BRD10, BRD3, BRD3OS, BRD9, BRDT, BRF1, BRI3, BRME1, BRMS1, BROX, BRWD1, BRWD1-AS1, BSDC1, BSG, BTAF1, BTBD17, BTBD19, BTBD7, BTBD9, BTF3L4, BTG2,
BTG3, BTRC, BUB3, BUD23, BUD31, BYSL, C10orf53, C10orf95, C11orf65, C11orf68, C12orf43, C12orf76, C14orf93, C15orf40, C15orf61, C16orf95, C18ORF21, C18orf32, C19orf12, C19orf25, C19orf44, C19orf47, C19orf48P, C19orf53, C19orf73,
C1D, C1GALT1C1, C1orf159, C1orf174, C1orf198, C1orf216, C1orf220, C1orf35, C1orf52, C1orf74, C1QBP, C1QTNF2, C21orf58, C22orf23, C22orf39, C2CD3, C2orf42, C2orf69, C2orf76, C3orf18, C4orf33, C4orf46, C5orf15, C5orf22, C6orf120,
C6orf52, C7orf25, C8G, C8orf33, C8orf44, C8orf44-SGK3, C8orf58, C8orf74, C8orf82, C9orf163, C9orf43, C9orf78, C9orf85, CA11, CAAP1, CABLES2, CACFD1, CACNA1B, CACNB3, CACTIN, CACUL1, CACYBP, CAD, CAGE1, CAHM,
CALCOCO1, CALCOCO2, CALM2, CALR, CALR3, CALU, CAMK1, CAMK2D, CAMLG, CAMTA1, CAMTA2, CAND1, CAND2, CANT1, CANX, CAP1, CAPN1, CAPN10, CAPN15, CAPN7, CAPNS1, CAPZA1, CAPZA2, CAPZB, CARD19,
CARD9, CARM1, CARMN, CARS1, CASKIN2, CASP2, CASP9, CASTOR1, CASTOR3P, CATSPERD, CATSPERG, CBARP, CBFA2T2, CBFA2T3, CBFB, CBLL1, CBLN1, CBR1, CBR4, CBS, CBX1, CBX2, CBX3P2, CBX4, CBX5,
CBX6, CBX8, CBY1, CC2D1A, CC2D1B, CC2D2B, CCAR1, CCAR2, CCDC102B, CCDC110, CCDC117, CCDC12, CCDC124, CCDC126, CCDC127, CCDC144BP, CCDC146, CCDC15, CCDC150, CCDC157, CCDC163, CCDC167, CCDC169, CCDC169-SOHLH2, CCDC174,
CCDC175, CCDC18, CCDC191, CCDC25, CCDC32, CCDC47, CCDC59, CCDC6, CCDC61, CCDC7, CCDC71, CCDC71L, CCDC77, CCDC78, CCDC85B, CCDC86, CCDC87, CCDC88C, CCDC9, CCDC90B, CCDC92, CCL1, CCN1, CCNA2, CCNB1,
CCND2, CCND3, CCNE1, CCNE2, CCNG2, CCNH, CCNI, CCNK, CCNL1, CCNL2, CCNO, CCNQ, CCNT1, CCNT2, CCNYL1, CCPG1, CCS, CCSER2, CCT3, CCT4, CCT5, CCT6A2P, CCT6A3P, CCT6B, CD151,
CD164, CD247, CD2AP, CD2BP2, CD320, CD46, CD55, CD63, CD81, CD83, CDADC1, CDAN1, CDC27, CDC34, CDC37L1, CDC42, CDC42BPG, CDC42EP1, CDC42EP2, CDC42EP4, CDC42SE1, CDC45, CDC5L, CDC6, CDC73,
CDCA3, CDCA4, CDCA5, CDCA8, CDH15, CDH24, CDIP1, CDK10, CDK11A, CDK11B, CDK20, CDK2AP2, CDK4, CDK5, CDK5R1, CDK5RAP2, CDK5RAP3, CDK7, CDK8, CDK9, CDKL3, CDKN2AIP, CDKN2D, CDT1, CDV3,
CEACAM5, CEBPA, CEBPB, CELF1, CEMP1, CENATAC, CENPB, CENPBD1P, CENPF, CENPK, CENPL, CENPM, CENPN, CENPP, CENPQ, CENPS, CENPS-CORT, CENPT, CENPU, CENPW, CEP104, CEP162, CEP170, CEP192, CEP250,
CEP290, CEP295, CEP57, CEP57L1, CEP63, CEP76, CEP78, CEP89, CEP95, CEPT1, CERCAM, CERS6, CERT1, CFAP210, CFAP221, CFAP263, CFAP276, CFAP410, CFAP52, CFAP68, CFAP77, CFAP95, CFAP97D1, CFDP1, CFL1,
CFL1P1, CFL2, CFLAR-AS1, CGB1, CHAC1, CHAF1A, CHAF1B, CHAMP1, CHCHD3, CHCHD4, CHCHD5, CHD1L, CHD9, CHEK1, CHEK2, CHERP, CHFR, CHKB, CHKB-CPT1B, CHLSN, CHMP1A, CHMP1B, CHMP2A, CHMP3, CHMP4A,
CHMP4B, CHMP5, CHP1, CHPF, CHRM1, CHRNB4, CHSY1, CHTF8, CIAO1, CIAO2A, CIAO3, CIAPIN1, CIC, CIDECP1, CIMAP1B, CIPC, CIRBP, CIRBP-AS1, CISD1, CISD2, CITED2, CIZ1, CKB, CKLF, CKLF-CMTM1,
CKS2, CLBA1, CLCC1, CLCN5, CLCN6, CLCN7, CLDN12, CLDND1, CLEC11A, CLEC16A, CLIC4, CLINT1, CLK1, CLK2, CLK4, CLN3, CLN5, CLN6, CLN8, CLOCK, CLPB, CLPSL2, CLPTM1L, CLSPN, CLSTN3,
CLTB, CLTC, CLTCL1, CLU, CLUH, CMAS, CMC2, CMIP, CMPK1, CMPK2, CMSS1, CMTR1, CMTR2, CNDP2, CNN2, CNOT1, CNOT11, CNOT12, CNOT4, CNOT7, CNPPD1, CNPY2, CNPY3, COA7, COA8,
COG2, COG5, COL16A1, COL1A1, COL6A1, COL6A4P1, COL6A5, COL7A1, COMMD3, COMMD3-BMI1, COMMD4, COMMD8, COMMD9, COMT, COMTD1, COP1, COPE, COPRS, COPS8, COPZ1, COQ4, COQ5, COQ7, COQ8B, COQ9,
CORO2A, CORO7, CORO7-PAM16, COX14, COX18, COX4I1, COX5A, COX7A2L, COX7C, COXFA4L2, COXFA4L3, CPAP, CPEB1, CPEB2, CPEB3, CPEB4, CPLANE2, CPLX3, CPNE2, CPNE7, CPSF1, CPT1A, CRACR2A, CRAMP1, CRAT,
CRBN, CREB3L4, CREBRF, CRELD1, CREM, CRKL, CRLS1, CROCC, CRTC1, CRTC2, CRY1, CRY2, CRYBB2P1, CRYL1, CSAG1, CSDE1, CSF2, CSGALNACT2, CSNK1A1, CSNK1E, CSNK1G2, CSRNP1, CSRNP2, CSRP1, CST3,
CSTB, CSTF1, CTBP1, CTBP1-DT, CTC1, CTCF, CTCFL, CTDNEP1, CTDP1, CTF1, CTIF, CTNNA1, CTNNA2, CTNNBL1, CTNS, CTSA, CTSB, CTSD, CTSF, CTU1, CTU2, CTXN1, CUL3, CUL4A, CUL5,
CUL9, CUTA, CUX1, CWC25, CWF19L1, CWF19L2, CXCL12, CXorf38, CXorf58, CYB561D2, CYB5D1, CYB5D2, CYB5R1, CYB5R3, CYB5R4, CYB5R5, CYCS, CYP20A1, CYP3A5, CYP46A1, CYP4V2, CYP51A1, CYSTM1, CYTH3, CZIB,
D2HGDH, DAGLB, DALRD3, DANCR, DAP, DAPK3, DARS2, DAZAP1, DAZAP2, DBF4, DBI, DBIL5P, DBNDD1, DBP, DCAF1, DCAF10, DCAF11, DCAF13, DCAF17, DCAF6, DCAF8, DCK, DCLRE1B, DCPH1, DCTN2,
DCTN4, DCTN5, DCTN6, DCUN1D3, DCUN1D4, DCXR, DDA1, DDAH1, DDB1, DDB2, DDI2, DDIT3, DDIT4, DDN, DDX10, DDX11, DDX11L2, DDX18, DDX19A, DDX19B, DDX20, DDX21, DDX23, DDX25, DDX28,
DDX31, DDX42, DDX49, DDX5, DDX51, DDX54, DDX55, DDX59, DEAF1, DECR2, DEDD2, DEF6, DEF8, DENND4B, DENND5B, DENND6A, DENND6B, DENR, DEPDC1, DEPDC1B, DEPDC7, DERL1, DESI2, DFFA, DFFB,
DGAT1, DGCR2, DGCR6, DGCR6L, DGCR8, DGKH, DGKQ, DGLUCY, DGUOK, DHCR7, DHDDS, DHPS, DHRS1, DHRS12, DHRS13, DHX30, DHX33, DHX34, DHX35, DHX36, DHX40, DHX57, DHX9, DIABLO, DIAPH1,
DIP2A, DIP2B, DIRAS1, DIS3L2, DKFZP434A062, DLAT, DLD, DLEU2, DLG1, DLG2, DLG4, DLX2, DLX4, DMAC1, DMBX1, DNA2, DNAAF1, DNAAF10, DNAAF19, DNAAF2, DNAAF3, DNAAF5, DNAAF6, DNAAF9, DNAI1,
DNAI2, DNAI7, DNAJA1, DNAJA3, DNAJB11, DNAJB12, DNAJB14, DNAJB2, DNAJB9, DNAJC1, DNAJC10, DNAJC11, DNAJC13, DNAJC16, DNAJC17, DNAJC18, DNAJC19, DNAJC2, DNAJC22, DNAJC25, DNAJC25-GNG10, DNAJC27, DNAJC27-AS1, DNAJC30, DNAJC7,
DNAJC8, DNAJC9, DNAJC9-AS1, DNASE1L1, DNASE2, DNLZ, DNM1, DNM1L, DNMBP, DNMT1, DNPH1, DNTTIP1, DNTTIP2, DOCK11, DOHH, DOK4, DOLK, DOLPP1, DOP1A, DORIP1, DPAGT1, DPCD, DPH3, DPH5, DPH6,
DPH7, DPM1, DPM2, DPP7, DPY30, DRAM2, DRAP1, DRC10, DRC5, DRC8, DRC9, DROSHA, DSE, DSN1, DSTYK, DTNBP1, DTWD2, DTX4, DTYMK, DUS2, DUS3L, DUS4L, DUSP1, DUSP14, DUSP23,
DUSP28, DUSP3, DUSP7, DUSP8, DVL1, DVL2, DXO, DYM, DYNC1H1, DYNC1I2, DYNC1LI2, DYNC2I1, DYNC2I2, DYNC2LI1, DYNLL1, DYNLT1, DYNLT2, DYNLT2B, DYNLT4, DYRK1A, DYRK1B, DYRK3, DYSF, DZANK1, E2F3,
E2F6, E4F1, EARS2, EBP, ECD, ECH1, ECI1, ECM1, ECPAS, ECSIT, EDC3, EDEM2, EDF1, EEA1, EED, EEF1A2, EEF1AKMT1, EEF1AKMT3, EEF1D, EEF1G, EEF2, EEF2K, EEIG2, EEPD1, EFCAB11,
EFCAB12, EFCAB13, EFEMP2, EFR3A, EFTUD2, EGLN2, EGR2, EHD1, EHMT1, EID1, EID2B, EIF1, EIF1AX, EIF1B, EIF2A, EIF2AK3, EIF2B1, EIF2B2, EIF2B4, EIF2D, EIF2S1, EIF2S2, EIF2S3, EIF3A, EIF3B,
EIF3D, EIF3E, EIF3F, EIF3J, EIF3K, EIF3M, EIF4A1, EIF4A3, EIF4B, EIF4E, EIF4E2, EIF4EBP1, EIF4EBP3, EIF4G1, EIF4H, EIF5, EIF5A, EIF5A2, EIPR1, ELAC1, ELAPOR1, ELAVL1, ELAVL3, ELF4, ELK1,
ELK4, ELL, ELL2, ELOB, ELOC, ELOVL2, ELOVL7, ELP1, ELP3, ELP5, ELP6, EMC1, EMC10, EMC2, EMC3, EMC4, EMC7, EMC8, EME1, EME2, EMG1, EML3, EML4, EML5, EML6,
EMP3, EN1, EN2, ENDOG, ENDOV, ENKUR, ENO1, ENO1-AS1, ENO2, ENO3, ENOPH1, ENOSF1, ENTPD4, ENTPD5, ENTPD6, ENY2, EP400, EP400P1, EPB41, EPB41L4B, EPC1, EPCAM, EPG5, EPHB3, EPM2AIP1,
EPN1, EPOR, EPRS1, EPS8L2, ERBB3, ERBIN, ERCC5, ERCC6, ERF, ERG28, ERI1, ERLIN1, ERLIN2, ERMARD, ERN1, ERO1B, ERP29, ERP44, ERVK13-1, ESCO1, ESCO2, ESF1, ESR2, ESRRA, ESS2,
ESYT1, ESYT2, ETF1, ETFDH, ETFRF1, ETNK1, ETNK2, ETS2, ETV1, EXD1, EXD2, EXD3, EXO1, EXOC1, EXOC8, EXOG, EXOSC10, EXOSC5, EXOSC6, EXOSC7, EXOSC8, EXOSC9, EXT2, EZR, F2RL3,
F3, FAABTP, FAAP100, FAAP24, FABP5P3, FADD, FADS1, FADS3, FAF1, FAHD1, FAHD2A, FAM117A, FAM120B, FAM131A, FAM135A, FAM13A, FAM13B, FAM149B1, FAM162A, FAM167B, FAM168A, FAM168B, FAM171A2, FAM174A, FAM174C,
FAM184A, FAM199X, FAM217B, FAM219A, FAM220A, FAM222A, FAM222B, FAM229B, FAM234B, FAM241A, FAM241B, FAM3C, FAM47E, FAM50A, FAM53A, FAM76B, FAM78A, FAM89A, FANCA, FANCB, FANCC, FANCD2, FANCF, FAR1, FASN,
FASTKD1, FASTKD4, FAU, FAXDC2, FBXL12, FBXL13, FBXL14, FBXL18, FBXL19-AS1, FBXL2, FBXL5, FBXL6, FBXL8, FBXL9P, FBXO15, FBXO27, FBXO30, FBXO31, FBXO32, FBXO33, FBXO34, FBXO38, FBXO4, FBXO42, FBXO45,
FBXO48, FBXO7, FBXW11, FBXW2, FBXW4P1, FBXW5, FBXW7, FBXW9, FCF1, FCGRT, FCRLA, FCRLB, FCSK, FDPS, FDX2, FDXACB1, FDXR, FEM1A, FEM1B, FEN1, FER, FER1L6-AS1, FGF2, FGFR1, FGFR3,
FHIP1B, FHIT, FHL3, FHOD1, FIBCD1, FIBP, FIP1L1, FIS1, FITM2, FKBP14, FKBP15, FKBP1A, FKBP1A-SDCBP2, FKBP5, FKTN, FLCN, FLJ13224, FLJ30679, FLJ36000, FLJ42351, FLYWCH1, FMC1, FMNL2, FMNL3, FMR1,
FN3K, FNDC3B, FNDC5, FNDC8, FNIP1, FNIP2, FOS, FOSL1, FOSL2, FOXA3, FOXD1, FOXD3, FOXJ1, FOXJ3, FOXK1, FOXK2, FOXL2, FOXL2NB, FOXM1, FOXN2, FOXO3, FOXP4, FOXRED1, FOXRED2, FPGS,
FRG1, FRG1BP, FSAF1, FSD1, FTL, FTO, FTSJ1, FUBP1, FUBP3, FUCA1, FUCA2, FUNDC2, FUT2BP, FXR2, FYTTD1, FZD7, FZD8, FZR1, G0S2, G6PC3, G6PD, GAA, GABARAP, GABARAPL1, GABARAPL2,
GAD1, GADD45A, GADD45B, GAK, GAL, GALC, GALE, GALK1, GALNS, GALNT11, GALNT2, GALP, GALT, GAN, GAPDH, GAPVD1, GAR1, GAREM2, GARIN5A, GARS1, GAS5, GATAD1, GATAD2A, GATB, GATC,
GATD1, GBA2, GBE1, GBX2, GCAT, GCC1, GCDH, GCHFR, GCLC, GCLM, GDPD1, GDPD5, GEMIN4, GEMIN7, GEMIN8, GET1, GET3, GET4, GFER, GFOD2, GFPT1, GFUS, GGA2, GGA3, GGACT,
GGCX, GGH, GGT6, GHITM, GID4, GIGYF2, GIPC1, GIT2, GJD3, GK, GK5, GLA, GLB1, GLB1L, GLE1, GLI4, GLMP, GLOD4, GLT8D1, GLTP, GLTPD2, GLUD1, GLUL, GLYR1, GMCL1,
GMDS, GMEB2, GMFB, GMPPA, GMPPB, GNA12, GNA13, GNAI3, GNAO1, GNAZ, GNB1L, GNB2, GNB4, GNG3, GNG5, GNL2, GNL3, GNL3L, GNPAT, GNPDA1, GNPDA2, GNPTAB, GNPTG, GNRHR2, GNS,
GOLGA1, GOLGA2, GOLGA4, GOLGA5, GOLGA7, GOLPH3, GON4L, GON7, GOPC, GORASP2, GP1BB, GPALPP1, GPAM, GPAT3, GPATCH1, GPATCH3, GPBP1L1, GPD1L, GPHRA, GPHRB, GPKOW, GPR108, GPR132, GPR17, GPR176,
GPR3, GPRASP3, GPS2, GPSM1, GPSM2, GPT2, GPX4, GRHPR, GRK4, GRK5, GRN, GRPEL2, GRSF1, GRWD1, GSE1, GSK3A, GSK3B, GSPT1, GSTA4, GSTP1, GTF2A1, GTF2B, GTF2E1, GTF2H1, GTF2H3,
GTF2H5, GTF2I, GTF2IRD2B, GTF3A, GTF3C1, GTF3C2, GTF3C4, GTF3C6, GTPBP10, GTPBP2, GTPBP3, GTPBP4, GTSE1, GTSE1-DT, GUF1, GUK1, GUSB, GUSBP11, GXYLT1, GYG1, H2AC25, H2AC4, H2AC8, H2AX, H2AZ1,
H2BC26, H2BC8, H3C2, H4C2, H4C5, HACE1, HACL2, HADH, HAGH, HAGHL, HAPSTR1, HAT1, HAUS2, HAUS5, HAUS6, HAUS7, HAUS8, HAX1, HBEGF, HBP1, HBS1L, HCCS, HCFC1, HCFC1R1, HCFC2,
HCG11, HCG18, HCRT, HDAC4, HDAC5, HDAC6, HDAC7, HDAC8, HDGFL2, HDHD3, HDLBP, HECA, HECTD1, HECTD2, HECTD3, HELQ, HEMK1, HEMK2, HERC1, HERPUD1, HERPUD2, HES1, HES3, HES4, HEXA,
HEXA-AS1, HEXIM1, HEYL, HGFAC, HGS, HGSNAT, HIBCH, HIF1A, HIF1A-AS2, HIKESHI, HILPDA, HINFP, HINT1, HINT3, HIPK1, HIRA, HIRIP3, HIVEP1, HLCS, HLF, HM13, HMBOX1, HMGA1, HMGCL, HMGN1,
HMGN2, HMGXB3, HMOX2, HNRNPA1, HNRNPA1L2, HNRNPA1P10, HNRNPA3, HNRNPD, HNRNPDL, HNRNPF, HNRNPH1, HNRNPH2, HNRNPH3, HNRNPL, HNRNPM, HNRNPR, HNRNPU, HNRNPUL1, HOMER1, HOOK2, HOOK3, HOTAIRM1, HOXA1, HOXB4, HOXB6,
HOXB7, HOXB9, HOXC10, HOXC13, HOXC9, HOXD1, HOXD4, HP1BP3, HPCA, HPD, HPGD, HPN, HPS1, HPS3, HPS4, HPS5, HPS6, HRAS, HS1BP3, HS3ST3A1, HSCB, HSD11B1L, HSD17B1, HSD17B12, HSD17B14,
HSD17B4, HSDL1, HSF2, HSF2BP, HSF4, HSP90AB1, HSPB6, HSPB9, HSPBAP1, HSPBP1, HSPD1, HSPE1, HSPE1-MOB4, HSPH1, HTATSF1, HTR5A, HTRA2, HTT, HTT-AS, HYAL3, HYMAI, HYOU1, IARS1, IBA57, ICAM4,
ICAM5, ICE1, ICE2, ICMT, ID2, IDE, IDH3A, IDH3B, IDH3G, IDS, IDUA, IER5, IFI30, IFNAR1, IFNAR2, IFNGR1, IFRD2, IFT122, IFT172, IFT20, IFT22, IFT46, IFT52, IFT54, IFT70A,
IFT70B, IFT74, IFT80, IGF2BP1, IGF2BP3, IGF2R, IGFBP6, IGSF9, IK, IKBKG, IL17D, IL18BP, IL23A, IL27, IL34, IL6R, ILDR2, ILF3, IMMP2L, IMPDH2, ING3, ING4, INKA2, INO80E, INPP5B,
INPP5K, INSIG1, INTS1, INTS14, INTS3, INTS6, INTS6L, INTS9, INTU, INVS, IP6K1, IPMK, IPO11, IPO13, IPO7, IPO8, IPO9, IPPK, IQCC, IQCN, IRAG1-AS1, IRAK1BP1, IRF1, IRF2BP2, IRF2BPL,
IRF3, IRF9, IRGQ, IRS1, ISCA1, ISCU, ISG20, ISG20L2, ISOC2, ISY1, ISY1-RAB43, ITCH, ITFG1, ITFG2, ITGA5, ITGB1, ITM2C, ITPKC, ITPR1, ITSN2, IVNS1ABP, JADE1, JAG2, JAK1, JAKMIP1,
JARID2, JMJD4, JMJD6, JMJD8, JMY, JOSD1, JOSD2, JTB, JUN, JUND, KANSL1L, KAT2A, KAT5, KAT6A, KAT7, KAT8, KATNA1, KATNAL1, KATNIP, KBTBD2, KBTBD6, KBTBD7, KCNH1, KCNH4, KCNJ4,
KCNK5, KCTD13, KCTD20, KCTD5, KCTD7, KDELR1, KDM2A, KDM2B, KDM3A, KDM3B, KDM4B, KDM4C, KDM5A, KDM5B, KDM6A, KDM7A, KDM8, KEAP1, KHDRBS1, KHDRBS3, KHK, KHSRP, KIAA0513, KIAA1143, KIAA1328,
KIAA2013, KICS2, KIDINS220, KIF11, KIF14, KIF15, KIF20B, KIF21B, KIF23, KIF2A, KIF3C, KIF7, KIF9, KIFAP3, KIFBP, KIFC2, KIFC3, KLC1, KLC4, KLF10, KLF11, KLF13, KLF15, KLF16, KLF3,
KLF6, KLHDC2, KLHDC3, KLHDC4, KLHL12, KLHL18, KLHL2, KLHL21, KLHL22, KLHL24, KLHL26, KLHL27, KLHL28, KLHL30, KLHL32, KLHL40, KLHL5, KLHL7, KLK8, KLKP1, KLLN, KMT2A, KMT2C, KMT2D, KMT2E,
KMT5C, KPNA1, KPNA3, KPNA4, KPNA5, KPNB1, KPTN, KRABD3, KRT18, KRT19, KRT8, KTI12, KXD1, KYAT1, KYAT3, LACTB2, LAGE3, LAMC3, LAMP1, LAMP2, LAMTOR1, LAMTOR2, LAMTOR3, LAMTOR4, LAMTOR5,
LANCL2, LAP3, LAPTM4A, LAPTM4B, LARP7, LARS1, LARS2, LASP1, LATS2, LBX2, LCA5L, LCLAT1, LCMT1, LCN2, LCORL, LDAH, LDB1, LDHA, LDLR, LEFTY2, LEMD2, LEMD3, LENG8, LENG9, LEO1,
LETM1, LETMD1, LGI4, LHB, LHPP, LIAS, LIG1, LIG3, LIMD1, LIMK1, LIN37, LIN52, LIN54, LIN7B, LINC00111, LINC00200, LINC00235, LINC00273, LINC00426, LINC00467, LINC00471, LINC00526, LINC00574, LINC00652, LINC01011,
LINC01465, LINC01547, LINGO1, LINGO3, LINS1, LIPC, LIPT2, LLGL1, LMBR1, LMBRD1, LMBRD2, LMF1, LMF2, LMLN, LMNA, LMNB1, LMNB2, LMTK2, LNPK, LNX2, LOC100128076, LOC100129917, LOC100130691, LOC100130849, LOC100130950,
LOC100130987, LOC100134368, LOC100268168, LOC100270804, LOC100272217, LOC100287036, LOC100287042, LOC100287944, LOC100288069, LOC100288842, LOC100289230, LOC100289361, LOC100289561, LOC100294362, LOC100379224, LOC100505549, LOC100506023, LOC100506083, LOC100506207, LOC100506469, LOC100506713, LOC100506746, LOC100507501, LOC100507564, LOC100507577,
LOC100630923, LOC148413, LOC148696, LOC150776, LOC154761, LOC256880, LOC283335, LOC283856, LOC283922, LOC284023, LOC284837, LOC285484, LOC286190, LOC391322, LOC400548, LOC439994, LOC440028, LOC440600, LOC441242, LOC441601, LOC554206, LOC63930, LOC642236, LOC642361, LOC642852,
LOC643406, LOC644656, LOC644961, LOC645513, LOC646626, LOC648691, LOC652276, LOC654342, LOC728024, LOC728613, LOC728739, LOC728743, LOC729506, LOC90246, LOC93622, LONP1, LOXL3, LPCAT3, LPGAT1, LPIN2, LPXN, LRBA, LRFN4, LRIG2, LRP11,
LRP8, LRPAP1, LRPPRC, LRRC10B, LRRC14, LRRC24, LRRC37A3, LRRC40, LRRC41, LRRC56, LRRC57, LRRC58, LRRC59, LRRC61, LRRC8A, LRRC8B, LRRC8D, LRRC8E, LRRCC1, LRTOMT, LRWD1, LSM10, LSM12, LSM14B, LSM4,
LSM5, LSM7, LSR, LSS, LTAP1, LTBP2, LTBP4, LTBR, LTV1, LUC7L, LUC7L2, LUZP1, LYAR, LYPLA1, LYPLA2, LYRM1, LYRM7, LYSMD1, LYSMD2, LYSMD3, LYST, LZTFL1, LZTR1, LZTS2, M6PR,
MACO1, MACROH2A1, MAD2L1, MAD2L1BP, MADD, MAF1, MAFF, MAFG, MAFG-AS1, MAGEA12, MAGI3, MAGOH, MAGOHB, MAK16, MALAT1, MALSU1, MAMSTR, MAN1B1, MAN2C1, MANBA, MANF, MAP1B, MAP1LC3B, MAP2, MAP2K1,
MAP2K5, MAP2K7, MAP3K1, MAP3K10, MAP3K12, MAP3K4, MAP3K5, MAP3K6, MAP3K7, MAP4, MAP4K1, MAP4K2, MAP4K5, MAP7, MAP7D1, MAPK1, MAPK12, MAPK13, MAPK14, MAPK1IP1L, MAPK3, MAPK6, MAPK8IP3, MAPKAPK5, MAPKAPK5-AS1,
MAPRE1, MAPRE2, MAPRE3, MAPT, MARCHF5, MARCHF8, MARF1, MARS2, MAST2, MAST3, MASTL, MATCAP2, MAU2, MAX, MAZ, MBD2, MBD3, MBD4, MBIP, MBOAT1, MBTD1, MBTPS1, MC1R, MCCC1, MCCC2,
MCF2L2, MCM10, MCM2, MCM3AP, MCM3AP-AS1, MCM4, MCM6, MCM7, MCM8, MCMBP, MCOLN1, MCRIP1, MCRIP2, MCRS1, MCTS2, MCUR1, MDC1, MDH1, MDM4, MDN1, MDP1, MEA1, MEAF6, MEAK7, MECR,
MED13, MED13L, MED15, MED19, MED20, MED23, MED24, MED26, MED27, MED28, MED6, MED9, MEF2B, MEGF8, MEGF9, MEIOB, MELTF, MEN1, MEPCE, MESD, MESP1, METAP1, METAP1D, METRNL, METTL1,
METTL13, METTL14, METTL22, METTL23, METTL25, METTL25B, METTL26, METTL3, METTL4, METTL5, METTL8, MEX3A, MEX3B, MEX3D, MFAP1, MFGE8, MFHAS1, MFN2, MFSD1, MFSD11, MGA, MGAT2, MGAT4B, MGAT5B, MGME1,
MIAT, MIB2, MICAL2, MICALL1, MICALL2, MICOS10, MICOS10-NBL1, MICOS13, MICU1, MICU3, MID1IP1, MIDN, MIEN1, MIER2, MIF, MIF4GD, MIMS1, MINDY2, MINK1, MINPP1, MIOX, MIPEP, MIPOL1, MIR10A, MIR10B,
MIR1208, MIR1238, MIR1282, MIR1292, MIR1306, MIR132, MIR142, MIR144, MIR1470, MIR148A, MIR153-1, MIR1539, MIR17, MIR17HG, MIR182, MIR18A, MIR1908, MIR191, MIR193A, MIR210, MIR210HG, MIR212, MIR22, MIR22HG, MIR2861,
MIR29A, MIR3124, MIR3153, MIR3175, MIR3178, MIR3180-5, MIR3188, MIR3189, MIR3190, MIR3191, MIR3196, MIR3199-1, MIR3199-2, MIR320A, MIR3610, MIR3618, MIR3648-1, MIR3651, MIR3655, MIR3661, MIR3687-1, MIR375, MIR378D2, MIR3912, MIR3917,
MIR3928, MIR3960, MIR425, MIR4252, MIR4274, MIR4434, MIR4449, MIR4453, MIR4453HG, MIR4469, MIR4470, MIR4471, MIR4479, MIR4488, MIR4492, MIR4505, MIR4514, MIR451A, MIR451B, MIR4522, MIR4637, MIR4645, MIR4648, MIR4651, MIR4658,
MIR4665, MIR4678, MIR4681, MIR4716, MIR4726, MIR4727, MIR4732, MIR4733, MIR4738, MIR4740, MIR4741, MIR4781, MIR4784, MIR484, MIR592, MIR611, MIR632, MIR636, MIR658, MIR661, MIR663A, MIR663B, MIR762, MIR770, MIR92B,
MIR933, MIRLET7I, MIS18A, MITD1, MIX23, MKLN1, MKNK2, MKRN1, MKS1, MLF1, MLH1, MLLT1, MLLT10, MLLT11, MLST8, MLX, MLXIPL, MMAA, MMAB, MMACHC, MMGT1, MMP19, MMS19, MMUT, MNMIP1,
MNT, MNX1, MOB2, MOB3B, MOB3C, MOCS3, MOGS, MOK, MORC2, MORF4L1, MORN1, MORN2, MOSPD2, MPC1, MPC2, MPG, MPHOSPH6, MPND, MPP3, MPV17, MPV17L2, MRFAP1, MRFAP1L1, MRM1, MRM3
